# collagen type VIII trimer (GO:0005591)

Organism: Homo sapiens
Source: miEAA, GO Annotations indirect mature

microRNAs (39):
hsa-miR-4458 hsa-miR-455-3p hsa-miR-1295b-3p hsa-miR-383-3p hsa-miR-6514-3p hsa-miR-1277-5p hsa-miR-5011-5p hsa-miR-6831-5p hsa-let-7g-5p hsa-miR-4743-5p hsa-let-7i-5p hsa-miR-24-3p hsa-let-7e-5p hsa-let-7b-5p hsa-miR-214-5p hsa-miR-98-5p hsa-miR-4779 hsa-let-7d-5p hsa-let-7f-5p hsa-miR-7977 hsa-miR-4695-5p hsa-miR-6516-5p hsa-let-7c-5p hsa-miR-4451 hsa-miR-6847-3p
hsa-miR-4266 hsa-miR-3927-3p hsa-let-7a-5p hsa-miR-6811-3p hsa-miR-4500 hsa-miR-8485 hsa-miR-3939 hsa-miR-4789-3p hsa-miR-3186-3p hsa-miR-377-5p hsa-miR-6086 hsa-miR-190a-3p hsa-miR-564 hsa-miR-4284
